Organism: Homo sapiens
Source: KEA3, Cheng.PPI library
Content: binding partners compiled by Cheng and colleagues

Interacting proteins (26):
- TNIP2 (TNFAIP3 interacting protein 2)
- PTPRK (protein tyrosine phosphatase receptor type K)
- COL3A1 (collagen type III alpha 1 chain)
- SHC1 (SHC adaptor protein 1)
- PTPRJ (protein tyrosine phosphatase receptor type J)
- GRB7 (growth factor receptor bound protein 7)
- ANGPT2 (angiopoietin 2)
- PTPRO (protein tyrosine phosphatase receptor type O)
- CBL (Cbl proto-oncogene)
- DOK2 (docking protein 2)
- ANGPT1 (angiopoietin 1)
- PIK3R1 (phosphoinositide-3-kinase regulatory subunit 1)
- STAT5A (signal transducer and activator of transcription 5A)
- IKBKG (inhibitor of nuclear factor kappa B kinase regulatory subunit gamma)
- PTPN11 (protein tyrosine phosphatase non-receptor type 11)
- DOK4 (docking protein 4)
- TIE1 (tyrosine kinase with immunoglobulin like and EGF like domains 1)
- STAT5B (signal transducer and activator of transcription 5B)
- PTPN12 (protein tyrosine phosphatase non-receptor type 12)
- ANGPTL1 (angiopoietin like 1)
- GRB2 (growth factor receptor bound protein 2)
- SOCS1 (suppressor of cytokine signaling 1)
- ANGPT4 (angiopoietin 4)
- PTPRB (protein tyrosine phosphatase receptor type B)
- PTPRG (protein tyrosine phosphatase receptor type G)
- GRB14 (growth factor receptor bound protein 14)

Kinase: TEK (TEK receptor tyrosine kinase)
